# PD082596

Organism: Homo sapiens
Source: Probes & Drugs

Targets (6):
- ALK (ALK receptor tyrosine kinase): biochemical pActivity 8.4; cellular pActivity 7.52
- CYP2C19 (cytochrome P450 family 2 subfamily C member 19): biochemical pActivity 6.1
- CYP2C9 (cytochrome P450 family 2 subfamily C member 9): biochemical pActivity 5.75
- CYP3A4 (cytochrome P450 family 3 subfamily A member 4): biochemical pActivity 5.7
- INSR (insulin receptor): biochemical pActivity 5.86
- KCNH2 (potassium voltage-gated channel subfamily H member 2): biochemical pActivity 5.41
